Organism: Homo sapiens
Source: ChEA3 tissue library, cervix
Content: genes co-expressed with the factor in samples of this tissue

Co-expressed genes (300):
MAP1S, TSC22D4, RIN1, RAB40C, CAMSAP3, SF3A2, ZYX, RAVER1, MED25, NR1H2, ZNF653, PRR14, SAMD1, MKNK2, BTBD2, MATK, ARRDC2, GATA2, FBRSL1, CCDC154, FCHO1, GIT1, TNK1, CPTP, PLIN3,
MSLNL, MAP2K7, SCAMP2, REXO1, PPP6R1, SETD1A, ELK1, GNMT, RNF44, PRKAR1B, ZNF768, NFKBIL1, SPACDR, PRR12, MBD6, R3HDM4, SCAF1, AGPAT2, MMP23B, TICAM1, ZNF579, MCRIP2P1, GRB7, SERPINF2, RASSF7,
BAG6, ZNF628, AC005077.14, DMTN, CDC34, RNPEPL1, CYBA, RNF208, BCL9L, SYDE1, RELA, PTPN23, NCLN, TNFRSF1A, SPINDOC, ZNF865, DVL1, FBRS, NSMF, SAMD10, RAB11B, FAM222A, HYAL3, SYNGR2, ABCD1,
CAPN15, ZNF672, TCF3, STX1A, ZNF385A, SOX13, KLF16, ZNF598, TRPM2, SSTR5, NACC1, GPX1, ZNF358, AXIN1, ABHD17C, CRTC2, NR2F6, TEAD4, ZMIZ2, METTL26, DOHH, DOT1L, FKBP8, GRIN2D, CLDN9,
LFNG, WFIKKN1, SGTA, FOXC1, CHERP, MAP3K10, DCAF15, RP11-565P22.6, ZBTB7B, IRS2, ZFPL1, RP11-5A19.5, DDA1, PITPNM1, IZUMO4, PHETA1, SAP25, ARID3C, CCDC86, ALDOA, PDE6G, FOXF2, BGLAP, GZMM, FSCN1,
ARHGDIA, HSPBP1, CDC42EP1, SLC10A3, SIN3B, AC005943.2, AC112497.1, UBQLN4P1, KRTAP5-1, SEZ6L2, FBXL16, RP13-128O4.3, KLF4, FOLR1, WIZ, UBQLN4, CCDC166, SORBS3, STXBP2, NOC4L, LLNLR-304A6.2, BORCS8-MEF2B, ACD, INTS15, POLD1,
HGS, PYCR1, SLC19A1, PRMT2IP, GPRC5C, TCAP, MSLN, C1QL1, ELF4, PPAN-P2RY11, IER3, UBALD1, NR1D1, RNF126, DDX54, SLC34A3, PAQR4, YIPF2, SLC45A3, SSBP4, RAB11FIP5, NTS, BCKDK, MLST8, ABTB1,
ADM, MGAT4B, B4GALT2, RPL18, ARAF, ZNF524, EIF3G, TMEM259, LRP5, ZNRF2P1, NLRX1, CYP2W1, FRS3, WBP1LP2, EGFL7, LY6K, ECE2, TMUB1, C3, NOL3, PGAP6, GAGE2E, SH2B2, PDLIM7, GARIN5A,
MEF2D, CDR2L, SYVN1, FHL3, ZNF787, CPNE9, VPS37C, ZNF395, SEMA4B, PPP1R12C, AC004057.1, REPIN1, SRMS, MIER2, SMPD2, FXYD5, CSNK1G2, SIRT6, EEF2, CYP2S1, SLC75A1, TRIM29, ZNF282, FURIN, RRP9,
HCG4B, KCNK7, C8orf58, ZG16B, PTBP1, PNPLA2, AGAP3, CC2D1A, OTX1, RRAS, FNDC11, BAIAP3, HPCAL1, SCYL1, TTC9B, CCDC120, FBXL14, HMGA1, B4GALT7, PPAN, PLEKHN1, GALNS, SLC25A39, GRIN1, UROC1,
AMH, FGF17, ATN1, PDGFB, EPOP, JUP, ARL8A, HMG20B, PWWP2B, MIF, ZBTB12, EMD, HSD3B7, PIM1, DHX37, CDC37, SNAPC2, ZNF784, COPE, ZNF296, MEF2B, FARSA, MPG, RBM38, SEPTIN9,
CCDC124, ATG4D, GMEB2, PLP2, PIP5K1C, RP11-540D14.8, CREB3L3, ZC3H3, PCSK4, ADAMTSL5, RTL8A, HLA-U, RAD23A, BMP6, ADRM1, SH3GL1, GNA11, RPL28, BANF1P2, ID1, SACK1H, U2AF2, ATF5, UNC119, UNC93B1

Transcription factor: RARA (retinoic acid receptor alpha)
